Organism: Homo sapiens
Source: Harmonizome dataset GDSC Cell Line Gene Expression Profiles
Set type: cell line
Association: gene-cell line associations by differential expression of gene across cell lines
Measurement: gene expression by microarray

High expression (199):
CLEC3B, TNFRSF11B, CPQ, ANGPTL2, BGN, CCN5, SLC25A32, MMP14, ECM2, DCN, GMEB2, MAPK7, CEMIP, OXR1, ATP8B2, MXRA8, CCL8, FBN1, PAM, GAS6, ZNF395, ADAMTS5, HPD, LBP, CEBPD,
CFH, VPS13B, LRRC32, CHI3L1, GREM1, PDGFRL, PF4V1, SYNC, LRP1, MAGEH1, NID2, TMED1, CRTAM, BNIP3L, NTF3, CXCL12, SYDE1, SFRP4, IL6, PTGFR, EXT1, COLGALT1, LRP12, C2, LPP,
SNTB2, COL3A1, ABL1, DENND2A, ZIC1, ADGRL4, NFIX, SGCB, RBP4, TAF2, IL1R1, HSPB7, TMEM45A, SNX9, MAFB, SZT2, PRDX4, ENY2, DIO3, PRKACA, COL5A1, ARHGEF15, KALRN, HTR2A, SULF1,
PPFIA4, UQCRB, GAS1, HOMER3, SLC16A7, ASAP3, FAT4, CH25H, IGFBP4, CRISPLD2, ITGB5, SHROOM2, LOX, COL1A2, COX6C, PLPPR2, MMP2, TMEM158, CHSY1, MTERF3, NOS1, RGS3, FKBP10, OCEL1, LRP1B,
PLIN2, COL6A2, KANK2, REG1B, SLC6A7, ACTA2, PDE4DIP, OMD, USP6, SREBF1, CRYGA, LAMP1, TPM2, ANGPT1, GRHPR, CA9, SRPX2, PLOD1, GJB4, ANKRD53, MGAT1, ADARB1, BCL3, ADM, PGM1,
ADAM12, WDR1, PDLIM5, PDGFRA, VPS4B, BMPER, SEMA4C, DPT, CCN4, CBR3, LUM, LOC257152, MXRA5, SCARA3, PCDHB12, IL18R1, HTRA1, TRIM58, RAB9A, EGLN3, SNAPC1, H4C1, COL6A1, PPIC, LHCGR,
COL6A3, AZIN1, ADAMTS2, ZBP1, CYP1B1, GLIPR1, SEC24D, SNED1, ADCY9, PAPPA2, RNF122, QSOX1, HOXA4, OR1D2, EPN2, CDH11, ZBTB7B, VGLL3, COL5A3, COLEC12, NFATC4, CTSB, IL11, NDRG1, ENPP1,
C1S, OFD1, TMEM165, CAPZB, NPR3, FPR2, SLC22A2, CDC42, AGA, ADAMTS6, ADORA1, EHD2, ID2B, COPS8, HTR5A, AKAP4, HCN4, FSTL1, IL4R, SLC39A7, MTMR9, DIPK1A, CTSO, TAGLN2

Low expression (262):
CLASP2, DHX35, PISD, NUP88, GPN1, AP4M1, PPM1G, H2BC9, RPS27A, ZNF41, IKZF1, ABLIM1, PANK3, RPL8, TAF1, KIAA0894, COX7A2L, PHB1, C1QBP, PREB, PRMT1, HSPD1, GART, ARHGAP19, BRCA2,
PAFAH1B3, HINFP, RBM38, YARS2, MED6, THAP9, CEP57, RB1, LRPPRC, ZC3H13, SBNO1, SH3BGR, ABCD4, HADHA, PTCD3, CYTH1, H2BC17, ELMO3, EIF2B4, STIP1, EML4, SPTLC2, GPR21, SC5D, ACTR5,
FKBPL, ZNF518A, PLS1, EIF4A2, SNAPC5, MMS19, ZSCAN16, SPAG7, KIR3DL1, NOCT, GTF3C3, SPATA2, AHSA1, LETMD1, EIF3L, CLPX, CINP, MTIF2, CBX8, LIMK2, GATC, ZNF106, AQR, MAP3K9, MAP7,
MRM1, MYO9A, RPS24, HSD17B1, JMJD1C, NSF, THYN1, ICE2, RPL4, ABCE1, SFMBT1, PCBD1, EIF3J, SEC24C, SUPT3H, POLR1D, RPL18, ITSN2, SLC37A4, SINHCAF, RPS5, TKT, ARRB2, MYO5C, PLA2G5,
PPP1R26, STRN, DCAKD, EXOSC8, LRRC8D, PPM1B, ALDH5A1, ZW10, EIF4A1, ZNF227, ANAPC1, QRSL1, RAC3, TIAL1, SNX1, CHORDC1, N4BP2L2, SNHG3, GOT2, ST3GAL4, ISOC1, MAP2K7, MRPS12, ANP32A, MRPS31,
RPS25, DCAF7, EIF3M, BTBD8, TARBP1, COX15, MYF5, MEG3, OR7A10, THADA, TSFM, CELF1, H4C4, DBR1, PGD, OLA1, TTLL5, BCR, GTF3C5, FBXL15, CPNE1, RPGR, PODXL2, RNASET2, WDR55,
INCENP, RPLP1, LINS1, PDYN, NIPA2, ALG8, MAPK8IP2, GOLGA8B, EPC1, LRTOMT, PPP4C, XPO1, JPT1, ORC2, MATN1, WDR43, MAP3K20, EHHADH, TKFC, RPS3, HMGCR, MED23, PECR, KRT31, SLC35F2,
RRP9, ITPK1, BCL2A1, ATP13A2, AREL1, SMARCA5, ORC3, OIP5, ABCA11P, PPP4R3A, FGFBP1, DENR, CDK8, WDR12, SARS2, RAB11A, GEMIN6, BANF1, TUT1, H3C4, CDK5RAP3, PIGP, GPSM3, MRPS35, TWNK,
PQBP1, PPP1CB, PRKCD, PLPBP, HNRNPC, OR2H1, FBL, GAN, EIF2S1, UTP18, EED, HMGA1, GTF2F1, ACTR8, CEBPZ, GLE1, DLAT, SNRPD2, PNPO, HACD3, NCBP1, HSPH1, PCDHGC3, TRPM3, EXOSC5,
NUP37, HSF2BP, POLB, KIAA0485, UQCRC2, FYCO1, LTA4H, RPL6, TP53, NBEAL2, EGLN2, PSMA4, YEATS4, QTRT2, BRAP, CSE1L, HPS6, DIABLO, RCBTB2, MED18, ZNF195, JADE2, SLCO4A1, ADAM23, SUPV3L1,
IRF3, RFPL3S, ZNF202, TTC4, CLCN2, NOC3L, ADAMTS20, RAN, CEACAM7, LGALS4, ELK4, TTF2

Set: HuO-3N1
A immortal human cell line cell that has the characteristics: Human cell line derived from osteosarcoma. TKG0452(Deposited from Tohoku Univ.). (Cell Line Ontology, CLO_0050099)
